Organism: Drosophila melanogaster
Source: Gene Ontology annotations
Aspect: molecular function
Evidence codes: ISS sequence or structural similarity

Genes annotated directly (1):
- Aldh7A1: enables, ISS

GO term: L-aminoadipate-semialdehyde dehydrogenase [NAD(P)+] activity
Catalysis of the reaction: (S)-2-amino-6-oxohexanoate + NAD(P)+ + H2O = L-2-aminoadipate + NAD(P)H + 2 H+.
Identifier: GO:0004043
Synonyms: L-aminoadipate-semialdehyde dehydrogenase activity
Parent terms: is a aldehyde dehydrogenase [NAD(P)+] activity
